collateral sprouting
Bos taurus, Gene Ontology annotations

The process in which outgrowths develop from the shafts of existing axons.

Identifier: GO:0048668
Parent terms: is a developmental cell growth; is a developmental growth involved in morphogenesis; part of axonogenesis
Child terms with annotated genes: collateral sprouting in absence of injury (1)
Aspect: biological process
Evidence codes: IEA electronic annotation

Genes annotated directly (2):
- A0AAF6ZA83: involved in, IEA
- EFNA5 (ephrin A5): involved in, IEA

Further genes annotated to more specific terms (1):
COBL
